Hemicrania continua
Homo sapiens, Enrichr library Rare Diseases AutoRIF Gene Lists

Set type: genes associated with a disease
Resource: https://amp.pharm.mssm.edu/geneshot/

Genes (14):
- LEPR (leptin receptor)
- CRP (C-reactive protein)
- DPT (dermatopontin)
- MARCO (macrophage receptor with collagenous structure)
- BID (BH3 interacting domain death agonist)
- C7 (complement C7)
- TRPV1 (transient receptor potential cation channel subfamily V member 1)
- BAD (BCL2 associated agonist of cell death)
- COIL (coilin)
- C2 (complement C2)
- ANG (angiogenin)
- PTGS2 (prostaglandin-endoperoxide synthase 2)
- STRADA (STE20 related adaptor alpha)
- BCR (BCR activator of RhoGEF and GTPase)
